# diphthamide deficiency syndrome 2

Organism: Rattus norvegicus
Source: Rat Genome Database disease ontology annotations
Evidence codes: ISO sequence orthology

A diphthamide deficiency syndrome that has material basis in homozygous or compound heterozygous mutations in the DPH2 gene on chromosome 1p34.1.

Genes annotated directly (1):
- Dph2 (diphthamide biosynthesis 2): ISO from OMIM; ISO from ClinVar PMID:25741868

Identifier: DOID:0070478
Synonyms: DEDSSH2; developmental delay with short stature, dysmorphic facial features, and sparse hair 2
Parent terms: is a diphthamide deficiency syndrome; is a Facies
